ZC2HC1C
Homo sapiens, miEAA, miRTarBase mature

microRNAs (25):
- hsa-miR-1193
- hsa-miR-1226-3p
- hsa-miR-1289
- hsa-miR-1304-3p
- hsa-miR-2114-3p
- hsa-miR-221-5p
- hsa-miR-3156-3p
- hsa-miR-3157-5p
- hsa-miR-3176
- hsa-miR-3198
- hsa-miR-370-5p
- hsa-miR-3922-3p
- hsa-miR-4294
- hsa-miR-4301
- hsa-miR-4309
- hsa-miR-4534
- hsa-miR-4733-3p
- hsa-miR-4757-5p
- hsa-miR-532-3p
- hsa-miR-6514-5p
- hsa-miR-6744-3p
- hsa-miR-6749-3p
- hsa-miR-6878-3p
- hsa-miR-8073
- hsa-miR-8082
